Organism: Danio rerio
Source: ZFIN single-gene phenotypes, by affected structure or process
Aspect: zebrafish anatomy

Genes whose perturbation gives this phenotype (1):
- foxc1a (forkhead box C1a): (motor neuron axon guidance process quality) foxc1a<p162/p162>; ml2Tg ZDB-PUB-150212-4; (axon decreased branchiness) foxc1a<p162/p162>; p163Tg ZDB-PUB-150212-4

Phenotype: pectoral fin motor nerve 4
Pectoral fin motor nerve that enters the fin from the ventral side of the fin and innervates the ventral side of the pectoral fin.
Identifier: ZFA:0005450
Parent terms: is a pectoral fin motor nerve
